Organism: Homo sapiens
Source: Probes & Drugs

Targets (4):
- CYP2E1 (cytochrome P450 family 2 subfamily E member 1): cellular pActivity 4.96
- LEF: biochemical pActivity 6.4
- LMNA (lamin A/C): biochemical pActivity 8.85
- TSHR (thyroid stimulating hormone receptor): biochemical pActivity 5.9

Compound: CARBON TETRACHLORIDE
